# H3K27ac brown adipose tissue mm9

Organism: Mus musculus
Source: Enrichr library ENCODE Histone Modifications 2015
Set type: genes marked by a histone modification in a cell type, from ChIP-seq
Resource: http://genome.ucsc.edu/ENCODE/downloads.html

Genes (1998):
0610030E20Rik 0610039K10Rik 0610040B10Rik 1110004F10Rik 1110006O24Rik 1110036E04Rik 1110038F14Rik 1110059E24Rik 1110059G10Rik 1700003G18Rik 1700056E22Rik 1700096K18Rik 1700101I11Rik 1700120C14Rik 1810006J02Rik 1810009A15Rik 1810021B22Rik 1810044D09Rik 2010109A12Rik 2310039L15Rik 2310057M21Rik 2310061I04Rik 2310069B03Rik 2410002F23Rik 2410006H16Rik
2500004C02Rik 2510039O18Rik 2610008E11Rik 2610306M01Rik 2900005J15Rik 2900052N01Rik 2900060B14Rik 3110001I22RIK 3110040N11Rik 3830408C21Rik 4632415L05Rik 4632427E13Rik 4732416N19Rik 4732491K20Rik 4930425K10Rik 4930426L09Rik 4930429F24Rik 4930455D15Rik 4930488L21Rik 4930502E09Rik 4930528A17Rik 4930555B11Rik 4930599N23Rik 4931440J10Rik 4933405D12Rik
4933412E12Rik 5430403N17Rik 5430405H02Rik 5730455P16Rik 5830432E09Rik 6330409D20Rik 6430562O15Rik 9130008F23Rik 9230114K14Rik 9230116N13Rik 9330117O12Rik 9330151L19Rik 9330175M20Rik A230056P14Rik A330023F24Rik A430033K04Rik A530053G22Rik A630066F11Rik A630072M18Rik A730017L22Rik A830018L16Rik A930007I19Rik AA543186 Aars1 Abca8a
Abca8b Abcb1b Abcf1 Abhd11 Abhd16a Abhd6 Abi3 Ablim1 Abraxas1 Abt1 Acads Acbd3 Accs Aco1 Acot2 Acot4 Acot8 Acox3 Actn4 Actr1a Actr1b Actr5 Acvr1 Acvr2b Acy3
Acyp2 Adamtsl4 Adat2 Adck1 Adcy10 Adnp2 Adprs Adtrp AF251705 Afap1l1 Agfg1 Agk Agpat5 Ahdc1 AI429214 AI467606 AI854703 Aifm1 Aimp1 Ajuba AK010878 Ak1 Akap3 Akap8l Akr1a1
Alad Aldh16a1 Aldh3b1 Aldh4a1 Aldh9a1 Alg12 Alg14 Alg9 Alkbh3 Alox5ap Alpk1 Ammecr1 Amz2 Anapc1 Anapc15 Anapc4 Ank Ankfy1 Ankhd1 Ankrd44 Ankrd50 Antxr1 Antxr2 Ap1g1 Ap1m1
Ap2s1 Ap3m1 Ap4e1 Apbb3 Apc Apmap Apol6 Apoo-ps Apool Appbp2 Aptx Araf Arcn1 Arf2 Arf4 Por Arhgap25 Arhgap28 Arhgap35 Arhgef10 Arhgef18 Arhgef5 Arid3a Arl14ep Arl5b
Arl6ip4 Armc1 Armc6 Armc8 Armcx1 Armh3 Arpc4 Arrdc5 Arv1 Asap1 Atad1 Atf6 Atf7 Atf7ip Atg12 Atg14 Atg16l1 Atg16l2 Atg2b Atg3 Atg4c Atg4d Atg9a Atp11c Atp13a1
Atp5f1e Atp5mc2 Atp5mj Atp5mk Atp5pd Atp5pf Atp6v1e1 Atp6v1h Atpsckmt Atrx Atxn10 Atxn7l3b AU019823 AU040320 Avl9 AW011738 AY074887 B230217C12Rik B3galt2 B3glct B3gnt9 B4galt1 B4galt7 B930059L03Rik Babam2
Bad Bambi-ps1 Bbs2 Bbs4 Bbx BC003331 BC005561 BC017643 BC020402 BC023829 BC026590 BC027231 BC029722 BC030307 BC031181 BC031361 BC053749 BC056474 Bcar3 Bcas3os1 Bcat2 Bccip Bckdha Bckdk Bcl2l12
Bco2 Bcor Becn1 Bend7 Bet1 Bgn Blcap Bloc1s3 Bloc1s5 Bltp2 Blzf1 Bola1 Borcs7 Bphl Bpnt2 Brd7 Brd8 Brd9 Brf1 Brix1 Brk1 Bsdc1 Btbd10 Btbd2 Btbd7
Btbd8 Btbd9 Btd Btk Bub3 Bvht Bysl Bzw2 C030037D09Rik C1rl C2cd5 C330013E15Rik C87436 Ca3 Cab39 Cactin Camk2g Camsap2 Capn10 Capn12 Capn7 Carf Cars1 Casp1 Casp12
Casp8 Cbll1 Cbr1 Cbr4 Cbx1 Cbx8 Ccdc117 Ccdc122 Ccdc138 Ccdc166 Ccdc174 Ccdc18 Ccdc51 Ccdc88a Ccdc97 Ccl12 Ccnc Ccnh Ccnt1 Cct8 Ccz1 Cd180 Cd200r1 Cd300a Cd46
Cd52 Cd86 Cd9 Cd93 Cdc123 Cdc37 Cdc42ep5 Cdca4 Cdh2 Cdk20 Cdkal1 Cdkn1b Cdnf Ceacam1 Cebpzos Cemip2 Cenpk Cenpo Cep162 Cep20 Cep41 Cep57l1 Cep72 Cep76 Cep83os
Cerk Cert1 Cetn3 Cfap96 Cfb Cfd Cflar Cggbp1 Cgrrf1 Chchd3 Chchd4 Chm Chpf2 Chrna2 Chst1 Chsy1 Churc1 Cimap1b Cipc Cirbp Cisd1 Cisd2 Clasp1 Clcn4 Clcn6
Cldn34c1 Clec2d Clec3b Clec4a3 Clhc1 Clip3 Clk4 Clock Clybl Cmc2 Cmpk2 Cnbd2 Cnot3 Cnot9 Cnpy2 Cnpy3 Cnst Cntrl Coa3 Coa6 Coa7 Cog3 Coil Col15a1 Commd1
Commd2 Commd4 Commd6 Commd7 Copa Copb1 Copg2 Cops2 Cops3 Cops6 Coq4 Coq5 Coq7 Coq8b Cox11 Cox16 Cox19 Cp Cpeb2 Cpne1 Cpsf2 Cpsf4l Crat Crcp Creb3l2
Creb5 Creld1 Crim1 Crlf2 Crls1 Cse1l Csf1 Csf1r Csf2ra Csf3r Csgalnact2 Cstf2 Ctbp1 Ctbs Ctc1 Ctcf Ctcflos Ctdsp2 Ctnnal1 Ctr9 Ctss Cttn Cul2 Cwc22 Cwc25
Cwc27 Cwf19l1 Cxcr4 Cxxc1 Cxxc5 Cyb561d1 Cyb5b Cyb5d2 Cyp20a1 Cyp27a1 Cyp2j9 Cyp2t4 Cyp4b1 Cyp4f41-ps Cyp51 Cysltr1 Czib D330050G23Rik D630033O11Rik Dars2 Dbr1 Dchs1 Dclk2 Dcp1b Dcps
Dctn1 Dctn4 Dcun1d2 Ddx19a Ddx31 Ddx46 Ddx54 Ddx60 Dedd Dedd2 Def8 Degs1 Dennd1c Dennd4a Dennd4c Denr Derl2 Det1 Dgcr8 Dhcr7 Dhdh Dhodh Dhx15 Dhx30 Dhx33
Dhx37 Dhx38 Dhx9 Diablo Dlg2 Dmac2 Dmap1 Dnaaf10 Dnaja2 Dnaja3 Dnajb4 Dnajb6 Dnajc10 Dnajc11 Dnajc17 Dnajc4 Dnajc8 Dock1 Dock2 Dolpp1 Dph6 Dpm1 Dpp8 Dpp9 Dpy19l1
Drg2 Dsel Dstn Dubr Dus3l Dusp11 Dvl2 Dym Dync1li1 Dync1li2 Dyrk2 Dzip1l E130304I02Rik E2f6 Eaf2 Eapp Ebag9 Ech1 Echdc1 Eci2 Ecm1 Ecsit Edc3 Edc4 Eed
Eef1akmt1 Eef1akmt2 Eef1b2 Eef1d Eef1e1 Efr3a Eftud2 Egflam Ehmt2 Eid1 Eif1ad Eif1ax Eif2b1 Eif2b2 Eif2s3y Eif3e Eif3h Eif3i Eif3k Eif4a3 Eif4e3 Eif4enif1 Eif5a Eln Eloc
Elp1 Elp6 Emc1 Eml3 Endod1 Endov Enpep Eny2 Epb41l4aos Erap1 Ercc4 Ercc5 Ergic2 Erlec1 Esco1 Exo1 Exoc1 Exoc6 Exoc6b Exoc8 Exosc6 Exosc8 Extl3 F730035M05Rik Fads2
Fam110d Fam124b Fam131a Fam133b Fam167b Fam174c Fam186a Fam227a Fam228b Fam32a Fam3a Fam98b Fancf Fbh1 Fbp2 Fbrsl1 Fbxl12os Fbxl15 Fbxl3 Fbxl4 Fbxl6 Fbxl8 Fbxo7 Fbxw10 Fbxw11
Fchsd2 Fcrl2 Fdxacb1 Fen1 Ferry3 Fgd3 Fhl1 Fhl4 Fibin Ficd Filip1 Fip1l1 Fis1 Fkbp3 Fkbp4 Fkbpl Fktn Flad1 Flcn Fli1 Flt3l Flywch1 Fmr1os Fnbp1l Fnip2
Fosb Foxo4 Foxp4 Foxred1 Fra10ac1 Frmd8 Frs2 Fsaf1 Fv1 Fxn Fxr2 Fyn Fzd1 G6pdx Gabarap Gabarapl1 Gabpb1 Galc Galnt11 Gan Ganab Gar1 Gatc Gba2 Gbe1
Gclm Gdap2 Gdf5 Gdi1 Gemin7 Get3 Gfm1 Gfpt2 Gga2 Gga3 Ggcx Ggn Ggnbp1 Ggnbp2 Ggps1 Ghdc Gigyf2 Gin1 Gins1 Gjc1 Glcci1 Gldn Gldnos Gli3 Glmn
Glmp Gltp Gm10033 Gm12191 Gm12359 Gm13031 Gm14379 Gm14634 Gm15133 Gm15545 Gm15772 Gm16386 Gm16897 Gm17801 Gm19710 Gm20257 Gm20597 Gm20604 Gm20750 Gm4532 Gm5086 Gm5113 Gm9920 Gmppb Gnb2
Gngt2 Gnl2 Gnpda2 Golga3 Golim4 Golph3 Gosr1 Gpatch2 Gpatch8 Gpr132 Gpr34 Gprasp3 Gprc5c Gps2 Gpx7 Grap Grina Gsdmd Gsk3b Gstp1 Gstt3 Gtf2a1 Gtf2a2 Gtf2f1 Gtf2h2
Gtf2h4 Gtf3c1 Gtf3c2 Gtf3c3 Gtf3c5 Gtpbp10 Gtpbp3 Gsr Gxylt1 H1f3 H1f5 H2-Aa H2-Ab1 H2-Q4 H2-T24 H2ac25 H2az1 H2az2 H2bc6 H2bc8 Hadha Harbi1 Haus2 Hcfc1r1 Hdac10
Hdac2 Hddc3 Hdhd2 Hectd1 Hemk1 Hic2 Hilpda Hint1 Hint3 Hivep1 Hk3 Hmg20a Hmga1b Hmgn1 Hmox1 Hnrnpab Hnrnpd Hnrnph2 Hnrnph3 Hnrnpk Homer3 Hoxa3 Hoxa4 Hoxa6 Hoxd3
Hps5 Hsd17b11 Hsd17b12 Hsd17b8 Hsd3b7 Hsf1 Hus1 Iba57 Ice2 Idh3g Idi1 Idua Ier3ip1 Ifi205 Ifi30 Ifit1bl2 Ift43 Ift46 Ift70a1 Ift70b Igfbp5 Ikzf5 Il17rd Il4i1 Il6ra
Ing1 Ing2 Ing3 Ing5 Ino80b Ino80c Inpp1 Inppl1 Ints12 Ints13 Ints15 Ints9 Ipo13 Ipo5 Ipo7 Irak2 Irak4 Irf2bp1 Itfg1 Itfg2 Itm2b Itpk1 Itpripl1 Iws1 Jkamp
Josd1 Jph2 Jrk Kansl2 Kat5 Katna1 Kbtbd12 Kbtbd7 Kdm1a Kdm5c Kidins220 Kif20a Kif2a Kif5b Kiss1r Klf16 Klhdc2 Klhdc7a Knl1 Kpna4 Kpnb1 Kptn Krcc1 Krit1 Krt222
Krtcap2 Kyat1 Larp4b Lctl Ldlrad3 Lemd3 Leng1 Leng8 Leprot Letm1 Letm2 Lgals1 Lgalsl Lhx8 Lig3 Lman2 Lmtk2 Lpar4 Lpin3 Lrig2 Lrmda Lrpap1 Lrpprc Lrrc27 Lrrc51
Lrrc52 Lrrc57 Lrrc8c Lrrfip1 Lsg1 Lsm12 Lsm3 Lst1 Lum Ly96 Lynx1 Lyrm2 Lysmd3 Lyst Mad2l2 Maff Mageb3 Magi2 Magoh Magohb Maip1 Maml1 Man2c1 Manea Map2k1
Map3k2 Mapk11 Mapk1ip1l Mapk8 Mapkapk5 Mapre2 Mblac1 Mboat7 Mbtps1 Mcat Mcm3ap Mcmbp Mcrs1 Mcts2 Mdm4 Mea1 Meaf6 Mecr Med1 Med11 Med16 Med17 Med22 Med28 Meox1
Mepce Mettl14 Mettl15 Mettl18 Mettl3 Mettl6 Mff Mfn2 Mgat5 Mgmt Mgrn1 Mib1 Mier1 Mindy2 Minpp1 Mir125a Mir1893 Mir1901 Mir1932 Mir199a-1 Mir199b Mir21a Mir3092 Mir5133 Mir5135
Mir762 Mir99ahg Mirlet7i Mkks Mlkl Mlst8 Mlxip Mmadhc Mmgt1 Mmp15 Mmp19 Moap1 Mob1a Mob2 Mob3a Mob3b Mocos Mocs3 Mon1b Mospd3 Mpdz Mppe1 Mpzl3 Mr1 Mras
Mre11a Mrgbp Mrgprf Mrm1 Mrm3 Mrpl10 Mrpl11 Mrpl12 Mrpl14 Mrpl2 Mrpl27 Mrpl3 Mrpl32 Mrpl33 Mrpl36 Mrpl42 Mrpl43 Mrpl53 Mrpl54 Mrpl55 Mrpl58 Mrpl9 Mrps25 Mrps34 Mrps5
Mrps7 Mrrf Mrs2 Mrtfb Ms4a4d Msl3l2 Msrb3 Mtbp Mtcp1 Mtif2 Mtif3 Mtmr12 Mtnap1 Mtpap Mtr Mtrf1 Mturn Mul1 Mvp Myl1 Myo5a Myo9a Naa16 Naa38 Naaa
Naalad2 Naca Naga Nagk Napa Napg Nat10 Naxe Nbr1 Ncbp3 Ncf1 Nck1 Ncoa5 Ndc1 Drg1 Ndst2 Ndufa10 Ndufa11 Ndufa2 Ndufa8 Ndufaf1 Ndufb10 Ndufb11 Ndufb2 Ndufb3
Ndufb7 Ndufs1 Ndufs2 Ndufs8 Ndufv2 Necap1 Necap2 Nedd8 Nedd9 Nek8 Nelfa Neurl2 Neurl3 Nfkbiz Nhej1 Nin Nipbl Nkiras2 Nlrp1a Nlrp1c-ps Nme6 Nmnat1 Nmt2 Noazfp Nol12
Nol7 Nol8 Nop58 Npr1 Nr1h3 Nrdc Nsun2 Nsun3 Nsun6 Nt5dc1 Nubp1 Nudcd1 Nudcd3 Nudt14 Nudt16 Nudt5 Nudt8 Nufip1 Nup205 Nup50 Nup85 Nup93 Nup98 Oacyl Oasl1
Ocel1 Odf2l Oga Opa3 Nrp Orc5 Orc6 Osbpl9 Ostc Otc Otud4 Ovca2 Oxa1l P2rx5 P2ry12 P2ry14 P2ry2 P2ry6 Pacs2 Paf1 Pafah1b2 Pafah1b3 Pagr1a Paip1 Pak1ip1
Pak2 Pakap Pank4 Papln Papola Papolg Paqr4 Parp10 Parp11 Parp12 Parp16 Parp2 Parp3 Paxbp1 Pccb Pcgf1 Pcid2 Pcif1 Pcmt1 Pcsk7 Pcyt2 Pdap1 Pdcd10 Pdcd2l Pde12
Pde6d Pdha1 Pdik1l Pdlim7 Pdp2 Pdss1 Pdxk Pdzd11 Peak1 Per3 Pes1 Pex11b Pex19 Pex26 Pex6 Pex7 Pfdn2 Pgghg Pggt1b Phactr4 Phc1 Phf1 Phf14 Phf7 Phip
Phka2 Phlpp1 Phlpp2 Phospho2 Phpt1 Phtf1 Pi4kb Pick1 Pign Pigo Pigp Pigu Pigx Pih1d1 Pih1d2 Pik3c2a Pik3cg Pik3r4 Pitpnb Pja2 Pkd2l2 Pkia Plaa Plcb3 Plekha1
Plekhb2 Plgrkt Plk4 Plpbp Plpp5 Plrg1 Pm20d2 Pmpca Pnkp Pnp2 Pnpla6 Pnrc2 Poc1a Poldip2 Poldip3 Pole4 Polg Polm Polr1a Polr1h Polr2d Polr2i Polr3b Polr3d Polr3f
Polr3gl Pomk Pomt2 Pon2 Pon3 Pop5 Pop7 Pot1a Ppan Pparg Ppig Ppil1 Ppil3 Ppme1 Ppp1ca Ppp1r12a Ppp1r13b Ppp1r37 Ppp2r1a Ppp2r1b Ppp2r3c Ppp2r5e Ppwd1 Pqbp1 Pramel12
Prcc Primpol Prkar1a Pkd2 Prkn Prorsd1 Prpf18 Prpf3 Prpf38b Prpf39 Prpf40a Prps1 Prr12 Prr13 Prr14l Prr3 Pskh1 Psma4 Psma5 Psmb1 Psmb7 Psmb8 Psmc5 Psmc6 Psmd1
Psmd10 Psmd12 Psmd6 Psme1 Psmg2 Psmg3 Psmg4 Pspc1 Ptges3l Ptpra Lars1 Pts Pttg1ip Pura Pvt1 Pmp22 Pxmp4 Pyroxd1 Pyroxd2 Qng1 Qrich1 Qtrt2 R3hcc1 R3hcc1l R3hdm1
RAB1 Rab10os Rab11fip2 Rab18 Rab1b Rab29 Rab2a Rab2b Rab31 Rab4b Rab5b Rab5c Rabep2 Rabgap1 Rabif Rad23a Rad23b Rad9b Ralgapb Raly Ramac Ranbp6 Rap1gds1 Rap2c Rbbp5
Rbck1 Rbm10 Rbm12 Rbm15b Rbm22 Rbm26 Rbm3os Rbm48 Rbm5 Rbm8a Rcbtb1 Rccd1 Rce1 Rchy1 Rem1 Retsat Rexo1 Rexo4 Rfng Rfxap Rgp1 Rgs19 Rhbdd1 Rheb Rilp
Rilpl2 Ring1 Rinl Riok3 Riox1 Rmi1 Rmnd5b Rnaseh2b Rnf10 Rnf111 Rnf13 Rnf135 Rnf141 Rnf182 Rnf19b Rnf216 Rnf5 Rnh1 Rnls Robo4 Rorc Rp2 Rpain Rpap2 Rpf1
Rpl10a Rpl14 Rpl19 Rpl21 Rpl26 Rpl32 Rpl35a Rpl8 Rpn2 Rpp14 Rpp25l Rprd2 Rps12 Rps14 Rps17 Rps23 Rps26 Rps27 Rps27a Rps27rt Rps6kb1 Rps6kb2 Rps6kc1 Rps8 Rps9
Rpusd3 Rpusd4 Rrp1b Rrp36 Rs1 Rsad1 Rsad2 Rsl1d1 Rsl24d1 Rsrc2 Rsu1 Rtcb Rtel1 Rtl8c Rtn4ip1 Rttn Rubcn Rufy1 Runx1t1 Rwdd2b Rybp S100a16 Sae1 Sanbr Sap30
Sar1b Sart3 Sash1 Sash3 Sbds Sbno1 Scaf8 Scamp2 Scd2 Scfd1 Scly Scrn2 Scyl2 Sdcbp2 Sdf2 Sdf4 Sdha Sdhaf3 Sdhaf4 Sdr39u1 Sec11a Sec13 Sec24a Sec24c Sec61a1
Sec61b Sec61g Selenbp1 Selenoi Selenoo Selenop Selenos Sema6d Senp1 Senp3 Senp8 Sephs2 Serac1 Serbp1 Setd2 Setmar Wbp4 Sfpq Sfr1 Sfswap Sfxn5 Sgcb Sgcd Sgms1os1 Sh3bgrl2
Sh3bp4 Sh3glb2 Shank3 Shoc2 Siae Siah2 Siglece Sigmar1 Sike1 Sin3b Sirt4 Sirt6 Skap2 Slc14a1 Slc15a4 Slc16a6 Slc16a7 Slc25a16 Slc25a17 Slc25a24 Slc25a46 Slc25a53 Slc26a11 Slc2a10 Slc35a1
Slc35a2 Slc35a4 Slc35b2 Slc35d1 Slc35e2 Slc35f6 Slc39a6 Slc41a1 Slc41a2 Slc41a3 Slc49a4 Slc4a1ap Slc4a4 Slc60a2-ps2 Slc6a13 Slc71a2 Slc9a8 Slc9a9 Slc9d1 Slfn8 Slfn9 Slu7 Slx4ip Smap2 Smarcad1
Smarcd1 Smchd1 Smcr8 Smg6 Smg7 Smim11 Smim15 Smim20 Smim30 Smim7 Snapc2 Snapin Snhg12 Snhg16 Snhg17 Snhg18 Snhg5 Snora26 Snora78 Snord104 Snord49b Snord58b Snrnp200 Snrnp35 Snrnp70
Snrpe Sntb2 Snx15 Snx16 Snx17 Snx2 Snx27 Spart Spata17 Spata2 Spcs1 Spi1 Spin1 Spry4 Spsb2 Srebf1 Srfbp1 Sros1 Srpk1 Srpk2 Srprb Srr Srsf3 Srsf7 Srxn1
Ss18 Ss18l1 Ssh1 Ssh2 Sspn Ssr2 Ssr3 Ssu72 Stam Stamos Stard5 Stard6 Stat2 Stat5b Stat6 Steep1 Stk16 Stk35os1 Stk38 Stk4 Stoml2 Stpg2 Stt3b Stub1 Stx17
Stx5a Stx8 Stxbp5 Suclg1 Sucnr1 Suds3 Sugp1 Sugp2 Sult1a1 Sumo3 Supt4a Supt7l Surf1 Surf2 Suz12 Swi5 Syde2 Syncrip Syne3 Synj2bp Sys1 Syt12 Tacc3 Taco1 Taf4
Taf5l Taf6 Taf8 Taf9 Taok1 Tap1 Tapt1 Tardbp Tbc1d23 Tbc1d25 Tbca Tbcb Tbce Tbl1x Tbl3 Tbx18 Tcaim Tceal9 Tceanc Tceanc2 Tcf12 Tcf25 Tead4 Tefm Telo2
Tenm4 Polk Tex22 Tfb1m Tfpi2 Tfpt Tgfbr1 Tgfbrap1 Tgoln1 Thap12 Thap3 Thap6 Thap7 Thg1l Thnsl2 Thoc6 Thtpa Thumpd2 Tial1 Timm10b Timm17a Timm22 Timm44 Tinf2 Tirap
Tlcd3b Tle4 Tlr2 Tlr3 Tlr4 Tm9sf4 Tmbim1 Tmbim4 Tmed7 Tmem127 Tmem143 Tmem14a Tmem161a Tmem170b Tmem176b Tmem204 Tmem209 Tmem214 Tmem237 Tmem260 Tmem39b Tmem42 Tmem50a Tmem53 Tmem62
Tmem64 Tmem67 Tmem68 Tmem70 Tmem71 Tmem87b Tmem8b Tmem9b Tmod3 Tmt1a Tmub2 Tmx1 Tnfrsf14 Tnfrsf25 Tnpo2 Tnrc6a Tnrc6c Toe1 Tollip Tom1 Tomm34 Top2b Top3a Tox4 Tpcn1
Tpcn2 Tpd52l2 Tpgs2 Tpm2 Tpp1 Tpr Traf5 Tram1 Trappc13 Trappc3 Trappc4 Trdmt1 Trim27 Trim28 Trim41 Trip11 Trmo Trmt10a Trmt11 Trmt5 Trp53bp1 Trp53bp2 Trp53i13 Trpm4 Tsacc
Tsc1 Tspan14 Tspan31 Ttc1 Ttc17 Ttc32 Ttc33 Ttc38 Ttc39b Ttc8 Ttf1 Ttll4 Ttll7 Tuba1a Tubb2a Tubd1 Tubgcp3 Tut4 Tvp23b Twf1 Txlna Txndc9 Tyrobp Tyw2 Tyw3
Tyw5 Tzmp1 U05342 Uba2 Uba1 Uba7 Ubap2 Ubd Ube2e3 Ube2i Ube2l3 Ube2m Ube2n Ube2v1 Ube2z Ube3c Ube4a Ube4b Ubiad1 Ubl3 Ubr4 Ubtd1 Ubxn7 Ubxn8 Uchl3 Ufd1
Ufm1 Ufsp1 Ulk3 Unc13d Unk Unkl Upf3a Uqcc1 Uqcrfs1 Urb1 Urm1 Uros Usf3 Ushbp1 Usp1 Usp10 Utp11 Utp3 Utp6 Uvrag Uvssa Vamp3 Vars1 Vash1 Vav1
Vav2 Vcf2 Vcpip1 Vezt Vhl Vma22 Vopp1 Vps25 Vps37c Vps4a Vps52 Vps54 Vps72 Vrk2 Vrk3 Vta1 Wac Washc4 Wbp1l Wdr12 Wdr74 Wdr82 Wdr83 Wdr91 Wdsub1
Wfdc17 Whamm Wiz Wnk1 Wrap73 Xbp1 Xpo1 Xpo6 Rad51 Ybey Yipf4 Yju2 Yju2b Ypel5 Ythdc1 Ythdc2 Ywhab Ywhaq Zbed5-ps Zbp1 Zbtb14 Zbtb16 Zbtb21 Zbtb45 Zbtb9
Zc3h11a Zc3h12a Zc3h12c Zc3h3 Zc3hav1 Zcchc17 Zcchc9 Zdhhc1 Zdhhc20 Zdhhc6 Zdhhc7 Zfand1 Zfas1 Zfat Zfp110 Zfp113 Zfp13 Zfp133-ps Zfp142 Zfp180 Zfp229 Zfp248 Zfp26 Zfp266 Zfp317
Zfp319 Zfp322a Zfp335 Zfp383 Zfp389 Zfp397 Zfp40 Zfp408 Zfp410 Zfp414 Zfp426 Zfp429 Zfp446 Zfp451 Zfp457 Zfp473 Zfp51 Zfp512b Zfp52 Zfp523 Zfp563 Zfp60 Zfp605 Zfp607a Zfp607b
Zfp619 Zfp658 Zfp668 Zfp691 Zfp712 Zfp715 Zfp748 Zfp760 Zfp764l1 Zfp770 Zfp784 Zfp810 Zfp830 Zfp85 Zfp866 Zfp868 Zfp871 Zfp872 Zfp882 Zfp91 Zfp93 Zfp945 Zfp946 Zfp948 Zfp951
Zfp952 Zfp953 Zfp958 Zfp963 Zfp983 Zfx Zfyve16 Zfyve19 Zkscan5 Zkscan6 Zkscan8 Zmynd12 Znfx1 Zpbp2 Zpr1 Zranb2 Sp2 Zscan26 Zscan29 Zswim9 Zup1 Zwilch
